Gene list: Mitochondrial complex IV deficiency
Species: Homo sapiens
Database: Enrichr library Rare Diseases AutoRIF Gene Lists
Set type: genes associated with a disease
Resource: https://amp.pharm.mssm.edu/geneshot/

Genes (182):
SIRT3, SOD3, PPARGC1A, NFE2L2, SUCLA2, NUCLEOLIN, RYR1, COX6B1, COX4I2, VDAC3, TOMM20, FGF21, C1QBP, TACO1, CHKB, NRF1, UQCRC1, TTC19, CCS, MADD, OTC, TIMM23, HIBCH, POLG, PARK7,
COX10, COX14, ETHE1, COX18, CYP2E1, COX5B, UCP2, SOD2, MSS51, OXA1L, PEX5, PIEZO1, SCO1, SDHA, CBLIF, CYP19A1, PTGS2, COA1, REN, COX19, TFAM, POLG2, MPV17, DNM1L, MTOR,
AARS2, CASP3, FAS, COX6A2, COX20, RRM2B, PDC, SCO2, MT-ND1, NDUFV1, NOS3, COA3, BCL2, FRY, PTEN, COX5A, F2, BECN1, APOE, CASP8, ECHS1, UCP1, CD34, CD46, PRX,
SPG7, PRKN, COX7A1, ACADVL, COXFA4, YARS2, BAD, MMD2, COX11, GFM1, MT-CYB, LRPPRC, BCS1L, PTGS1, COX6A1, CA2, COX17, HIF1A, MT-ATP8, BNIP3, BDNF, CYBB, RYR2, STAT3, SDHB,
LPL, HMOX1, MT-CO1, NOS2, MFN1, C2, GPX1, MTM1, G6PD, SOD1, ATP7A, TWNK, TRPM2, TPM3, MT-CO2, DDC, GAL, COIL, PAM, CA1, TRMU, LOX, COX15, MTFMT, HEBP1,
UCP3, TYMP, CTRL, NDUFS4, MRPS22, PUS1, DGUOK, ADAM10, TK2, CD68, MT-ATP6, FES, SIRT1, SURF1, CMC1, OPA1, ISCU, COX4I1, COA6, MTO1, COX16, C6, UQCRC2, ABR, BAX,
SLC31A1, VDAC1, GCDH, RYR3, ATP7B, PINK1, PGC, COX6C, TMEM70, PET100, UCN, ARC, MFN2, SLC25A1, TG, CIC, NFS1, CYC1, CASP1, TOMM40, RHO, TNF, APP, NDUFB8, MT-CO3,
PYGM, MBP, ATOX1, YAP1, SLIRP, AIFM1, AMPD1
